Disease: Proteus syndrome
Species: Caenorhabditis elegans
Database: Alliance of Genome Resources disease annotations
Description: A syndrome characterized by highly variable, progressive features including asymmetric and disproportionate overgrowth of body parts, connective tissue nevi, epidermal nevi, dysregulated adipose tissue, vascular malformations, dysmorphic facies with seizures or intellectual disability, and tumors that has material basis in mosaicism for a somatic activating mutation in the AKT1 gene on chromosome 14q32.3. There is significant risk of deep vein thrombosis.
Identifier: DOID:13482
Synonyms: Elephant Man Disease; partial gigantism of hands and feet, nevi, hemihypertrophy, and macrocephaly; Proteus like syndrome
Parent terms: is a bone development disease; is a syndrome; is a Congenital Limb Deformities; is a Multiple Abnormalities
Evidence codes: IEA electronic annotation

Associated genes (2):
- akt-1 (Serine/threonine-protein kinase akt-1): implicated via orthology, IEA based on AKT1 (Hsa), Akt1 (Mmu)
- akt-2 (Serine/threonine-protein kinase akt-2): implicated via orthology, IEA based on AKT1 (Hsa), Akt1 (Mmu)
